asbestos-related lung carcinoma
Rattus norvegicus, Rat Genome Database disease ontology annotations

Identifier: DOID:7596
Parent terms: is a lung carcinoma
Evidence codes: ISO sequence orthology

Genes annotated directly (3):
- Kif5a (kinesin family member 5A): susceptibility, ISO PMID:21231887
- Adam28 (ADAM metallopeptidase domain 28): ISO PMID:20544843
- Rarb (retinoic acid receptor, beta): ISO PMID:28722770
